glucose-6-phosphatase activity
Gallus gallus, Gene Ontology annotations

Catalysis of the reaction: D-glucopyranose 6-phosphate + H2O = D-glucose + phosphate. D-glucopyranose is also known as D-glucose 6-phosphate.

Identifier: GO:0004346
Parent terms: is a sugar-terminal-phosphatase activity
Aspect: molecular function
Evidence codes: IBA biological aspect of ancestor; IEA electronic annotation

Genes annotated directly (3):
- G6PC2 (glucose-6-phosphatase catalytic subunit 2): enables, IEA; IBA
- G6PC (glucose-6-phosphatase catalytic subunit): enables, IEA; IBA
- G6PC3 (glucose-6-phosphatase catalytic subunit 3): enables, IEA; IBA
